microRNA set: CWC15
Species: Homo sapiens
Database: miEAA, miRTarBase mature

microRNAs (1):
- hsa-let-7e-5p
